# Human rhinovirus B52 1B

Organism: Homo sapiens
Source: Enrichr library Virus-Host PPI P-HIPSTer 2020
Set type: human proteins that interact, or are predicted to interact, with a virus or viral protein
Resource: http://phipster.org/

Genes (31):
YWHAB NPM1 IGSF3 CD8A SVEP1 GRB2 CSMD1 YWHAQ CSMD3 YWHAG YWHAZ YWHAE APP CSNK2A1 ICAM1 STAT1 ELAVL1 SELP FN1 SRC SFN STAT3 CD46 BAG3 CD55
LAMA2 TIMD4 CD101 CSMD2 YWHAH C4BPA
